GOBP_REPRODUCTIVE_SYSTEM_DEVELOPMENT
Mus musculus, MSigDB 2026.2.Mm, GO biological process

reproductive system development

Exact source: GO:0061458

Members (385):
Abcb1a, Abcb1b, Abcg2, Ace, Acvr2a, Adam18, Adam1a, Adam1b, Adam2, Adam20, Adam21, Adam24, Adam25, Adam26a, Adam26b, Adam29, Adam3, Adam32, Adam34l, Adam39, Adam5, Adam6b, Adamts1, Adcyap1, Adgrg1,
Adrm1, Afp, Ago4, Agt, Ahr, Ahsg, Akap8, Akap9, Amh, Amhr2, Angpt1, Antxr2, Apc, Ar, Arid4a, Arid4b, Arid5b, Arrb1, Arrb2, Asb1, Ash1l, Asmt, Aspm, Atm, Atn1,
Atrx, Axdnd1, Axl, Bak1, Bax, Bcas2, Bcl2, Bcl2l1, Bcl2l11, Bcl2l2, Bik, Bmp4, Bmp5, Bmp6, Bmp7, Bmpr1b, Bok, Brca2, Brip1, C3, Casp2, Casp3, Cbl, Ccdc182, Ccnd1,
Ccno, Cd2ap, Cd44, Cdh1, Cdkn1b, Cdkn1c, Cebpb, Cftr, Cga, Chd7, Cited2, Col6a1, Col9a3, Crkl, Csmd1, Cst3, Ctnna1, Ctnnb1, Ctsl, Cyp19a1, Cyp7b1, Dhcr24, Dhh, Dhx37, Dicer1,
Dlg1, Dmc1, Dmrt1, Dmrta1, Dnaaf11, Dnaaf3, Dnajc19, Eaf2, Edn2, Eif2b2, Eif2b4, Eif2b5, Eif2s2, Eif2s3y, Ercc1, Ereg, Ermp1, Errfi1, Esr1, Esr2, Fanca, Fancb, Fance, Fancf, Fancg,
Fem1b, Fer, Fgf10, Fgf7, Fgf8, Fgf9, Fgfr2, Fkbp4, Flna, Fndc3a, Foxa1, Foxc1, Foxf2, Foxl2, Foxo3, Frs2, Fshb, Fshr, Fst, Fzd4, Gas2, Gata1, Gata3, Gata4, Gata6,
Gdf7, Gdf9, Gfra1, Gja1, Gli1, Gli2, Gli3, Gm17266, Gmnc, Gnrh1, Gpr149, Greb1l, Grk2, Hesx1, Hmga2, Hmgb2, Hnf1a, Hnf1b, Hoxa10, Hoxa11, Hoxa13, Hoxa9, Hoxb13, Hoxd13, Hsd17b4,
Hyal3, Icam1, Id4, Idh1, Igf1, Igf1r, Il1a, Immp2l, Ing2, Inha, Inhba, Inhbb, Insl3, Insl6, Insr, Irx5, Itgav, Itih5, Jmjd1c, Kdm5a, Kdm5b, Kdr, Kif18a, Kit, Kitl,
Klhl10, Lep, Lfng, Lgr4, Lhb, Lhcgr, Lhx1, Lhx8, Lhx9, Lrp2, Lrp6, Lsm14b, Mamld1, Map7, Mcidas, Mertk, Mettl13, Mfn2, Mmp14, Mmp19, Mmp2, Msh2, Msh4, Myh9, Myocd,
Nanog, Ncoa1, Ndufs6, Nefh, Neurog1, Nhlh2, Nipbl, Nkx2-1, Nkx3-1, Nobox, Nog, Nos3, Notch1, Nppc, Npr2, Nr0b1, Nr2f2, Nr3c1, Nr5a1, Nr5a2, Nrip1, Ntrk1, Nup107, Nup210l, Nupr1,
Oas1d, Odad3, Osr1, Patz1, Pcyt1b, Pde4d, Pdgfra, Pgr, Phb1, Pkd1, Pla2g4a, Plag1, Plaur, Plekha1, Plekha5, Ppp1r9b, Prdx4, Prlr, Prps1, Psap, Ptch1, Pten, Ptger4, Ptpn11, Ptprn,
Ptx3, Qsox2, Rab13, Rac1, Rad21l, Rara, Rarg, Rbp4, Rdh10, Rec8, Ren1, Retn, Rhobtb3, Rln1, Rnase10, Ror2, Runx1, Rxfp2, Rxra, Safb2, Scaper, Schip1, Scx, Sema3a, Serpinb5,
Serpinb6a, Serpine1, Serpine2, Serpinf1, Sf1, Sfrp1, Sfrp2, Sgms1, Sgpl1, Shh, Sirt1, Six3, Six4, Slc22a5, Slit2, Slit3, Smad4, Smarcc1, Sod1, Sohlh1, Sohlh2, Sox2, Sox3, Sox8, Sox9,
Spata2, Spata22, Spink2, Spo11, Sprr2d, Src, Srd5a1, Srd5a2, Sry, Star, Stat5a, Stat5b, Stk11, Stra6, Sulf1, Sycp2, Tacr3, Taf4, Tbc1d20, Tbx3, Tcf21, Tcf7, Tcf7l2, Tesc, Tex11,
Tex15, Tex19.1, Tex19.2, Tfap2c, Tgfb2, Tgfbr1, Tifab, Tiparp, Tlr9, Tmf1, Tnc, Tnfaip6, Trp63, Tsx, Tyro3, Ubb, Ube2q1, Ube3a, Umodl1, Vegfa, Vgf, Wdr19, Wdr48, Wdr77, Wnt2b,
Wnt4, Wnt5a, Wnt7a, Wnt9b, Wt1, Ybx3, Zfp830, Zfpm2, Zfx, Zp3
